actin cortical patch assembly
Mus musculus, Gene Ontology annotations

Assembly of an actin cortical patch, a discrete actin-containing structure found at the plasma membrane of fungal cells.

Identifier: GO:0000147
Parent terms: is a cellular component assembly; is a cortical actin cytoskeleton organization; is a actin cortical patch organization
Aspect: biological process
Evidence codes: TAS traceable author statement

Genes annotated directly (1):
- Coro1c (coronin, actin binding protein 1C): acts upstream of or within, TAS PMID:10461187
